Gene list: TG(20:3(5Z,8Z,11Z)/22:5(7Z,10Z,13Z,16Z,19Z)/22:5(4Z,7Z,10Z,13Z,16Z))
Species: Homo sapiens
Database: Harmonizome dataset HMDB Metabolites of Enzymes
Link: http://www.hmdb.ca/metabolites/HMDB51365
Set type: metabolite
Association: protein-metabolite associations by manual literature curation
Measurement: association by literature curation

Genes (34):
- APOA1 (apolipoprotein A1)
- APOA4 (apolipoprotein A4)
- APOA5 (apolipoprotein A5)
- APOB (apolipoprotein B)
- APOC3 (apolipoprotein C3)
- APOE (apolipoprotein E)
- CD36 (CD36 molecule (CD36 blood group))
- CEL (carboxyl ester lipase)
- CES1 (carboxylesterase 1)
- CETP (cholesteryl ester transfer protein)
- CPT1A (carnitine palmitoyltransferase 1A)
- CPT1B (carnitine palmitoyltransferase 1B)
- CPT2 (carnitine palmitoyltransferase 2)
- DGAT1 (diacylglycerol O-acyltransferase 1)
- DGAT2 (diacylglycerol O-acyltransferase 2)
- LIPA (lipase A, lysosomal acid type)
- LIPC (lipase C, hepatic type)
- LIPE (lipase E, hormone sensitive type)
- LIPF (lipase F, gastric type)
- LIPG (lipase G, endothelial type)
- LPL (lipoprotein lipase)
- MGLL (monoglyceride lipase)
- MOGAT1 (monoacylglycerol O-acyltransferase 1)
- MOGAT2 (monoacylglycerol O-acyltransferase 2)
- MOGAT3 (monoacylglycerol O-acyltransferase 3)
- MTTP (microsomal triglyceride transfer protein)
- P4HB (prolyl 4-hydroxylase subunit beta)
- PLB1 (phospholipase B1)
- PNLIP (pancreatic lipase)
- PNLIPRP1 (pancreatic lipase related protein 1)
- PNLIPRP2 (pancreatic lipase related protein 2 (gene/pseudogene))
- PNPLA3 (patatin like domain 3, 1-acylglycerol-3-phosphate O-acyltransferase)
- PNPLA4 (patatin like domain 4, phospholipase and triacylglycerol lipase)
- SLC27A1 (solute carrier family 27 member 1)
